# JAZF1 human tf ARCHS4 coexpression

Organism: Homo sapiens
Source: Enrichr library ARCHS4 TFs Coexp
Set type: genes whose expression correlates most with the named gene across public RNA-seq samples
Resource: http://amp.pharm.mssm.edu/archs4

Genes (299):
ACSL6, ACTL6B, ADGRE3, ADIPOR1, AGO4, AHSP, AKAP7, ALAD, ALAS2, ALOX5, ANK1, ANKRD12, APAF1, APBA1, APBB1, APC, ASCC2, ATL1, ATP1B1, ATP6V1A, ATP6V1B2, ATRX, B4GAT1, BEGAIN, BEX1,
BEX5, BLVRB, BMERB1, BNIP3L, BPGM, C18orf32, CA1, CALM1, CAMK2N1, CCDC184, CCNI, CD1D, CDKN2D, CDS2, CELF4, CH17-472G23.1, CLCN4, CNTN1, CPE, CPEB4, CR1, CRHR1, CTNNA2, CTNND2, CTSS,
CYRIA, DCAF12, DENND4A, DMTN, DNAJB14, DNAJC6, DYNC1I1, ENHO, EPB41, EPB42, EPOR, EPS15, ERFE, ERMAP, EVI2B, FAM117A, FAM135B, FAM53B, FBXL5, FBXO7, FBXO9, FECH, FHDC1, FKBP8, FOXO3,
FOXO4, FRY, GABARAPL1, GABARAPL2, GAD1, GAD2, GCA, GCH1, GDAP1, GFOD3P, GLT1D1, GMPR, GNAO1, GNG2, GPR137, GPRASP2, GYPA, GYPC, HBA1, HBA2, HBB, HBBP1, HBM, HBQ1, HEMGN,
HMBS, HMGB1P31, HMGCLL1, HPCAL4, HPS1, HS6ST3, IDS, IFIT1B, IL17RA, INPP4A, IPCEF1, IQSEC1, ITM2B, KAT2B, KBTBD6, KCNC2, KDM7A, KHDRBS3, KIAA0513, KIFAP3, KLC1, KLF13, KLHL2, LIG4, LPIN2,
LRRK2, LYN, LYST, MAPT, MARCHF8, MARF1, MAST3, MBNL3, MEFV, MEGF9, MIMS2, MKRN1, MLLT11, MNDA, MTMR3, MTSS1, MXI1, NALCN, NAP1L5, NAPB, NATD1, NCF2, NCOA4, NDFIP1, NDRG4,
NECAP1, NICOL1, NLRP1, NLRP12, NMNAT2, NPM2, NPTN, NRBF2, NSG2, NXPH1, OFD1P7Y, OPCML, OR2W3, OSBP2, PAK3, PCGF5, PFN2, PGM2L1, PHOSPHO1, PIGK, PLPPR2, PLXNC1, PNMA2, PNMA8A, PPP2R5B,
PPP3R1, PRDM11, PTPRC, PTPRN, PTPRN2, R3HDM4, RAB3A, RAB6A, RAB6B, RAI2, RANBP10, RAP1GAP2, RASSF2, RBBP8P1, RBM38, RBMS1, RCAN2, RESF1, RGS4, RHCE, RINL, RIOK3, RIPOR2, RIPPLY2, RNF10,
RNF11, RNF149, RP11-482L11.1, RP11-529J17.3, RP11-60C6.5, RP11-757G14.3, RP11-8L18.2, RP11-96J15.2, RP4-809F18.1, RPS3AP3, RPSAP57, RRAGB, RTN1, RTN3, RTN4, RUNDC3A, SCG2, SCGN, SCN2A, SCN3B, SERINC1, SHOC2, SIAH3, SIK3, SLC14A1,
SLC25A37, SLC25A39, SLC4A3, SLC6A9, SMAP2, SMCHD1, SNAP25, SNCA, SORL1, SPTA1, SPTB, SSBP2, SSH2, ST13P12, ST3GAL5, STMN2, STMN4, STRADB, STXBP1, SULT4A1, SYN2, SYNGR3, SYNJ1, SYNPR, SYT1,
SYT11, SYT16, SYT4, TANGO2, TCP11L2, TECPR2, TENT5C, TERF2IP, TLR1, TLR4, TLR8, TMCC2, TMEM130, TMEM154, TMEM59L, TMOD2, TMX4, TNFRSF10C, TPTE2P3, TRAK2, TRANK1, TRIM10, TRIM58, TRPV5, TSPAN5,
TSPAN7, TSPO2, TSPYL4, TUBA1A, TUBB2A, UBE2H, UBXN6, USP15, VAMP2, VPS8, VSTM2A, WASF1, WBP2, WDR26, WNK1, XK, YPEL3, YPEL4, YWHAH, ZDHHC17, ZEB2, ZFAND5, ZNF25, ZNF724
